Organism: Homo sapiens
Source: DIANA-TarBase v9

Targets supported by Chimeric fragments (3):
- COMT (catechol-O-methyltransferase)
- BTG2 (BTG anti-proliferation factor 2)
- TGS1 (trimethylguanosine synthase 1)

Targets supported by Chimeric fragments, PAR-CLIP (1):
- TNRC6A (trinucleotide repeat containing adaptor 6A)

Targets supported by HITS-CLIP (88):
- AGO4 (argonaute RISC component 4)
- AUTS2 (activator of transcription and developmental regulator AUTS2)
- CANX (calnexin)
- CASK (calcium/calmodulin dependent serine protein kinase)
- CBL (Cbl proto-oncogene)
- CBX3 (chromobox 3)
- CCSER2 (coiled-coil serine rich protein 2)
- CDC42 (cell division cycle 42)
- CLTC (clathrin heavy chain)
- CNIH1 (cornichon family member 1)
- CYP51A1 (cytochrome P450 family 51 subfamily A member 1)
- DNAJB1 (DnaJ heat shock protein family (Hsp40) member B1)
- DPF2 (double PHD fingers 2)
- DSP (desmoplakin)
- ELAVL4 (ELAV like RNA binding protein 4)
- ENSG00000203546
- ENSG00000282034
- ENSG00000289027
- ENSG00000289694
- ERP29 (endoplasmic reticulum protein 29)
- FARS2 (phenylalanyl-tRNA synthetase 2, mitochondrial)
- FLRT1 (fibronectin leucine rich transmembrane protein 1)
- FNTB (farnesyltransferase, CAAX box, subunit beta)
- GAL3ST3 (galactose-3-O-sulfotransferase 3)
- H3C8 (H3 clustered histone 8)
- HEATR5A (HEAT repeat containing 5A)
- HECTD1 (HECT domain E3 ubiquitin protein ligase 1)
- HERC3 (HECT and RLD domain containing E3 ubiquitin protein ligase 3)
- HSPA9 (heat shock protein family A (Hsp70) member 9)
- IPO9 (importin 9)
- ITPKB (inositol-trisphosphate 3-kinase B)
- JPH4 (junctophilin 4)
- KAT2B (lysine acetyltransferase 2B)
- KCNAB2 (potassium voltage-gated channel subfamily A regulatory beta subunit 2)
- KCNH7 (potassium voltage-gated channel subfamily H member 7)
- KLHL5 (kelch like family member 5)
- LAMTOR1 (late endosomal/lysosomal adaptor, MAPK and MTOR activator 1)
- LTA4H (leukotriene A4 hydrolase)
- MAPK8 (mitogen-activated protein kinase 8)
- MAPT (microtubule associated protein tau)
- MARF1 (meiosis regulator and mRNA stability factor 1)
- MATR3 (matrin 3)
- MBOAT2 (membrane bound glycerophospholipid O-acyltransferase 2)
- MDM4 (MDM4 regulator of p53)
- MED13L (mediator complex subunit 13L)
- MLLT10 (MLLT10 histone lysine methyltransferase DOT1L cofactor)
- MTMR14 (myotubularin related protein 14)
- NELFA (negative elongation factor complex member A)
- NRBP2 (nuclear receptor binding protein 2)
- NRXN1 (neurexin 1)
- NUP210 (nucleoporin 210)
- PALLD (palladin, cytoskeletal associated protein)
- PAQR7 (progestin and adipoQ receptor family member 7)
- PPP4R3B (protein phosphatase 4 regulatory subunit 3B)
- PRKCSH (PRKCSH beta subunit of glucosidase II)
- PRKDC (protein kinase, DNA-activated, catalytic subunit)
- PTPRK (protein tyrosine phosphatase receptor type K)
- RAB7A (RAB7A, member RAS oncogene family)
- RBM12 (RNA binding motif protein 12)
- RBM8A (RNA binding motif protein 8A)
- RHOB (ras homolog family member B)
- RNF44 (ring finger protein 44)
- RNPEP (arginyl aminopeptidase)
- RTRAF (RNA transcription, translation and transport factor)
- SC5D (sterol-C5-desaturase)
- SCAMP5 (secretory carrier membrane protein 5)
- SEPTIN11 (septin 11)
- SF3B1 (splicing factor 3b subunit 1)
- SMG8 (SMG8 nonsense mediated mRNA decay factor)
- SNX19 (sorting nexin 19)
- SORBS2 (sorbin and SH3 domain containing 2)
- SRCAP (Snf2 related CREBBP activator protein)
- SUPT16H (SPT16 homolog, facilitates chromatin remodeling subunit)
- TET3 (tet methylcytosine dioxygenase 3)
- TMEM8B (transmembrane protein 8B)
- TRAFD1 (TRAF-type zinc finger domain containing 1)
- TRAPPC11 (trafficking protein particle complex subunit 11)
- TRIB1 (tribbles pseudokinase 1)
- TROAP (trophinin associated protein)
- TRRAP (transformation/transcription domain associated protein)
- UQCRC1 (ubiquinol-cytochrome c reductase core protein 1)
- VEZF1 (vascular endothelial zinc finger 1)
- XPR1 (xenotropic and polytropic retrovirus receptor 1)
- ZBTB18 (zinc finger and BTB domain containing 18)
- ZCCHC14 (zinc finger CCHC-type containing 14)
- ZFP36L1 (ZFP36 like 1 zinc finger CCCH-type)
- ZFP91 (ZFP91 zinc finger protein, atypical E3 ubiquitin ligase)
- ZFR (zinc finger RNA binding protein)

Targets supported by HITS-CLIP, PAR-CLIP (9):
DDIT4, FTL, H3C10, MT-CO1, NUP205, PRPF8, PTPN12, SNRPB, SP1

Targets supported by PAR-CLIP (405):
DROSHA, LZTS2, KBTBD7, BMPR1B, ITGAE, USF1, NEDD8, GSPT1, TNRC18, CDCA2, PRR5L, MGA, STAU1, CRBN, GIGYF1, KIRREL1, THBS1, ANKRD13B, NABP1, H1-2, BACE2, TBC1D12, KLHL15, GOLGA7, NARS1,
SRI, KPNB1, LAMA5, SLC38A1, ZNF592, BTF3L4, ZNF146, MT-ND4, UTP20, UBN2, MCL1, C6orf62, BTBD7, ZFAND1, PHF8, IGF2BP1, GCN1, ACTR2, RAB14, WDR82, ZNF543, COX15, UBA1, CSNK2A1, SNX13,
RPL13A, SIGMAR1, TRAPPC8, TFCP2, DEPDC1, ENSG00000204422, KCMF1, KLF9, LPGAT1, ADNP, PHC2, HNRNPLL, C5orf22, ANP32A, TICRR, MTDH, PRPS1, IGF2R, PTBP3, AGO1, CAPN7, ZNF738, HAPSTR1, EIF3B, NUDT3,
PPP1R10, SLC20A2, HEXD, TP53, PER1, NTAQ1, RUFY3, PDHX, PHLPP2, BTG3, CDC123, MYO9A, ZNF121, RBM20, CRKL, HSP90AA1, BHLHE40, SF1, ITGA5, ILF2, PPARGC1B, PHB1, EIF4ENIF1, PACRGL, GPI,
HDAC2, PLPP1, SBF1, MYBBP1A, CBX8, ZNF587B, MIDEAS, KANSL1, PRUNE1, FAM76B, ZNF850, XPOT, MVP, USP30, ZBTB37, PRKG1, KLHDC10, TOGARAM1, SLC35B2, TYK2, SBDS, SPEN, ACVR2B, GLUD1, CFL2,
YY1, KPNA2, UCK2, RNF4, WDR81, PWWP2A, PLAG1, RAB10, CCNG1, WASL, RPN2, EIF4A2, SPRED1, CERS2, EIF4B, ANKRD13C, ALAS1, ZNF398, TRIM38, DDI2, CSNK2A2, CEBPG, MALSU1, SRRM2, ERGIC3,
ZNF449, C12orf76, ULK3, BABAM1, CDK1, MED20, GMCL1, STK35, MARS1, ECD, EPHA4, VIM, SCP2, SKI, TUBA1C, EXO1, RRP12, OGT, URB2, CCNI, GATAD2B, OAZ1, CAMSAP2, TOP3A, YWHAE,
ZYX, SQLE, APH1A, PPTC7, RARS1, MIER2, SPRED2, CD4, UBE2L3, SRSF1, TMOD3, FEM1B, RFX7, CREM, ASTN2, SMARCD1, RTCA, ZNF264, STX16, PPP1CC, RASAL2, ZNF280B, RPL27A, TNPO3, CNOT1,
SLC25A36, GTSE1, LGR4, ATP6AP2, FAR1, IER3IP1, G3BP1, AIFM2, PUF60, ERCC6L, LMO4, NEXN, ATAT1, ANKRD17, MFAP3, IMPDH2, PRPF4, CDC73, SAV1, CALM3, MAPKAP1, ATXN7-1, PRKAR1A, PCBP1, MYL6,
NSUN2, WEE1, ZNF431, CHML, ALG11, MUS81, EMC2, CDK6, RIOX1, FGF2, SNX12, CCDC6, DIS3, SNX8, MT-CYB, RAB8B, ST7L, CPSF2, CD3G, DYRK3, PKM, PAK2, CLUH, ITGA11, GCC1,
ARMC5, ZNF100, PIK3C2B, ITM2B, LMTK2, PLEC, PRPF19, ATP5F1B, CCT4, NUFIP2, CBX4, FEM1C, WSB1, HECTD2, DCTN4, FAM20B, CASP8AP2, USP36, MED23, TAP2, ARID5B, UBE3A, DACH1, C5orf15, MSH6,
ZNF180, GBF1, ZBTB33, RCE1, NELFE, HOXC8, VDAC1, HLCS, DDX5, TRAM1, CDYL2, FNIP1, MFAP1, NBR1, MBNL1, PSMD6, ZNF8, VAPB, HSP90AB1, SLC61A1, EIF2S1, ITPRIP, METTL9, PATL1, ZBTB34,
GNG12, LAMP1, MTBP, ORC1, SNX18, TMEM87A, FOXP2, SLC1A4, DGKE, SIN3B, CDCA8, SET, CDK2, CDC5L, XRCC5, KIAA0232, GAA, RICTOR, MCM6, AMMECR1L, ASAP1, KDM2A, CCT3, EDC4, TLR4,
PHF6, NR4A2, STARD7, CCDC82, ELL2, KIFC1, FLG, ZNF703, MED12, RABL3, NSUN4, CPS1, MSL2, C1GALT1C1L, LSM14A, PAFAH1B2, ARHGAP11A, CPA4, VHL, PSMA2, RAD23A, CREBZF, INSIG1, PTCH1, CILK1,
TMED2, LETMD1, MROH2A, SH2D4A, NACA, PDHA1, H2BC9, OXA1L, NFAT5, RPGRIP1L, ARPP19, SLC25A28, PLXNA1, WDR36, SHOC2, C5orf34, PANX1, R3HCC1, AMER1, EXTL3, CMTM3, TTC21B, DDX3X, WASF2, TAF13,
RAPH1, RETREG1, RNF2, SMOC1, PPIB, COPS4, NCK1, NCBP3, CSRNP3, EYA4, HAX1, SIK1, CDCA3, B4GALT5, POMGNT1, SF3A1, CMTR1, CHORDC1, BCAS3, UBXN7, RAB5B, TCP11L1, NR2C1, MYDGF, ZFHX3,
RAPGEF2, FERMT2, INTU, SETD2, CHAC1

microRNA: hsa-miR-627-5p
